# T Helper17 (Th17) cell:Undefined

Organism: Homo sapiens
Source: Enrichr library CellMarker Augmented 2021
Set type: marker genes of a cell type
Resource: http://biocc.hrbmu.edu.cn/CellMarker/

Genes (31):
IL23A AHR IL21 IL22 RORA CD3D BATF KLRB1 NFKBIZ STAT3 IL1A CD3E IL17F IL1R1 IL1B CD4 IL17A CCR6 IRF4 IL6 LRRC36 IL21R IL26 CCL20 MAF
CD38 CD3G IL12RB1 CCR4 TNF IL23R
